GO term: DNA binding
Species: Escherichia coli K-12
Database: Gene Ontology annotations
Description: Any molecular function by which a gene product interacts selectively and non-covalently with DNA (deoxyribonucleic acid).
Identifier: GO:0003677
Parent terms: is a nucleic acid binding
Child terms with annotated genes: DNA secondary structure binding (10); bent DNA binding (5); damaged DNA binding (13); double-stranded DNA binding (188); single-stranded DNA binding (26); DNA binding, bending (3); sequence-specific DNA binding (216)
Aspect: molecular function
Evidence codes: EXP inferred from experiment; IBA biological aspect of ancestor; IDA direct assay; IEA electronic annotation; IEP expression pattern; IMP mutant phenotype; IPI physical interaction; NAS non-traceable author statement; RCA reviewed computational analysis

Genes annotated directly (105):
- gyrA (DNA gyrase subunit A): enables, IDA PMID:1851291; IDA PMID:6294616; IEA; IBA
- recQ (ATP-dependent DNA helicase RecQ): enables, IDA PMID:14665634
- uup (ATP-binding protein Uup): enables, IDA PMID:16407313; IEA
- polA (DNA polymerase I): enables, IDA PMID:4890764; IEA
- sutR (DNA-binding transcriptional dual regulator SutR): enables, IDA PMID:25406449; IEA
- lexA (DNA-binding transcriptional repressor LexA): enables, IDA PMID:10760155; IEA
- zraR (DNA-binding transcriptional activator ZraR): enables, IDA PMID:11243806
- putA (fused DNA-binding transcriptional repressor/proline dehydrogenase/1-pyrroline-5-carboxylate dehydrogenase PutA): enables, IDA PMID:1618807
- pgrR (DNA-binding transcriptional repressor PgrR): enables, IDA PMID:23301696
- parC (DNA topoisomerase IV subunit A): enables, IDA PMID:16023670; IDA PMID:18023670; IEA; IBA
- ygdG (flap endonuclease): enables, IDA PMID:23821668; IEA
- melR (DNA-binding transcriptional dual regulator MelR): enables, IDA PMID:11742992; IEA
- lon (Lon protease): enables, IDA PMID:8995294
- slmA (nucleoid occlusion factor SlmA): enables, IDA PMID:15916962; IDA PMID:21113127; IDA PMID:21321206; IEA
- nfeR (DNA-binding transcriptional repressor NfeR): enables, IDA PMID:24982304; IBA
- narP (DNA-binding transcriptional dual regulator NarP): enables, IMP PMID:9302020; IEA
- glcC (DNA-binding transcriptional dual regulator GlcC): enables, IDA PMID:9880556
- yncE (PQQ-like domain-containing protein YncE): enables, IDA PMID:22120742
- mprA (DNA-binding transcriptional regulator MprA): enables, IDA PMID:10991887
- comR (DNA-binding transcriptional repressor ComR): enables, IDA PMID:22089859; IEA
- gadW (DNA-binding transcriptional dual regulator GadW): enables, IDA PMID:12446650
- cspA (cold shock protein CspA): enables, IDA PMID:7748932
- hfq (RNA-binding protein Hfq): enables, EXP PMID:21330354
- csqR (DNA-binding transcriptional dual regulator CsqR): enables, IDA PMID:30372406; IEA
- nagC (DNA-binding transcriptional dual regulator NagC): enables, IDA PMID:11139621; IBA; IEA
- priC (primosomal replication protein N''): enables, IDA PMID:15749022
- betI (DNA-binding transcriptional repressor BetI): enables, IDA PMID:8626295; IEA
- gyrB (DNA gyrase subunit B): enables, IMP PMID:10764756; IDA PMID:6294616; IEA
- xerC (site-specific tyrosine recombinase): enables, IDA PMID:8402918; IEA; IBA
- xerD (site-specific recombinase): enables, IDA PMID:8402918; IEA; IBA
- accD (acetyl-CoA carboxyltransferase subunit beta): enables, IMP PMID:19965770
- mutH (DNA mismatch repair protein MutH): enables, IDA PMID:12606120; IEA
- marR (DNA-binding transcriptional repressor MarR): enables, IDA PMID:7777530
- tomB (Hha toxicity modulator TomB): enables, IDA PMID:18545668
- metR (DNA-binding transcriptional dual regulator MetR): enables, IDA PMID:2543976
- casA (type I-E CRISPR system Cascade subunit CasA): enables, IDA PMID:25123481
- cysB (DNA-binding transcriptional dual regulator CysB): enables, IDA PMID:14663078
- ariR (putative two-component system connector protein AriR): enables, IDA PMID:17765265
- yjhU (putative DNA-binding transcriptional regulator YjhU): enables, IDA PMID:29914953
- rspR (DNA-binding transcriptional repressor RspR): enables, IDA PMID:22972332
- symE (nucleoid-associated protein SymE): enables, IDA PMID:34964191; IEA
- marA (DNA-binding transcriptional dual regulator MarA): enables, IDA PMID:12217688; IEA
- mukB (chromosome partitioning protein MukB): enables, IDA PMID:1464330; IEA
- vsr (DNA mismatch endonuclease Vsr): enables, IDA PMID:10612397
- ybiB (nonspecific DNA-binding protein YbiB): enables, IDA PMID:26063803
- hupB (DNA-binding protein HU-beta): contributes to, IDA PMID:10551881 | enables, IEA
- uvrA (UvrABC excision nuclease subunit A): enables, IDA PMID:19208636; IEA; IBA
- ligA (DNA ligase): enables, IDA PMID:15848142; IEA
- hipH (serine/threonine-protein kinase toxin HipH): enables, IDA PMID:28430938
- sodA (superoxide dismutase (Mn)): enables, IDA PMID:7961811
- hha (hemolysin expression-modulating protein Hha): enables, IDA PMID:10778755
- rpoH (RNA polymerase sigma factor RpoH): enables, IDA PMID:15757896; IEA
- aidB (isovaleryl-CoA dehydrogenase and DNA-binding transcriptional repressor): enables, IDA PMID:16352838
- agaR (DNA-binding transcriptional repressor AgaR): enables, IDA PMID:14731281
- dinJ (antitoxin/DNA-binding transcriptional repressor DinJ): enables, IDA PMID:22247505
- dnaA (chromosomal replication initiator protein DnaA): enables, IDA PMID:7615570; IEA
- ybaV (helix-hairpin-helix 3 family protein): enables, IEA; RCA PMID:23131563
- stpA (DNA-binding transcriptional repressor StpA with RNA chaperone activity): enables, IDA PMID:10551881; IEA
- galS (DNA-binding transcriptional dual regulator GalS): enables, IDA PMID:7934815; IEA
- galR (DNA-binding transcriptional dual regulator GalR): enables, IDA PMID:9218807; IEA
- rayT (REP-associated tyrosine transposase): enables, IDA PMID:22199259; IDA PMID:22885300; IEA
- mlc (DNA-binding transcriptional repressor Mlc): enables, IDA PMID:11139621; IBA; IEA
- ftsK (cell division DNA translocase FtsK): enables, IDA PMID:18722176; IEA
- recT (recombinase RecT): enables, IDA PMID:9575178; IEA
- hyfR (DNA-binding transcriptional activator HyfR): enables, IDA PMID:12426353
- gadE (DNA-binding transcriptional activator GadE): enables, IDA PMID:15489450; IEA
- rplD (50S ribosomal subunit protein L4): enables, EXP PMID:1618378; EXP PMID:19399222
- dnaN (beta sliding clamp): enables, IDA PMID:10924523; IEA
- cbpA (curved DNA-binding protein): enables, IDA PMID:15184371; IDA PMID:20633229
- torI (prophage CPS-53 recombination directionality factor and response regulator inhibitor): enables, IDA PMID:16079126
- sfsA (sugar fermentation stimulation protein A): enables, IDA PMID:11272834; IEA; IBA
- uhpA (DNA-binding transcriptional activator UhpA): enables, IDA PMID:11976297; IEA
- pspF (DNA-binding transcriptional dual regulator PspF): enables, IDA PMID:9260970
- smrA (DNA endonuclease SmrA): enables, IDA PMID:21276852
- hupA (DNA-binding protein HU-alpha): enables, IDA PMID:10551881; IEA
- arsR (DNA-binding transcriptional repressor ArsR): enables, IDA PMID:9188467
- dcuR (DNA-binding transcriptional activator DcuR): enables, IDA PMID:12167640
- nanR (DNA-binding transcriptional dual regulator NanR): enables, IDA PMID:12897000
- birA (DNA-binding transcriptional repressor/biotin-): enables, IDA PMID:6456358; IEA
- mutL (DNA mismatch repair protein MutL): enables, IDA PMID:12606120
- rcdA (DNA binding transcriptional dual regulator RcdA): enables, IDA PMID:23233451; IEA
- trpR (DNA-binding transcriptional repressor TrpR): enables, IDA PMID:4528605; IEA
- casB (type I-E CRISPR system Cascade subunit CasB): enables, IDA PMID:25123481
- hofQ (DNA utilization protein HofQ): enables, IMP PMID:19011021
- nimR (DNA-binding transcriptional repressor NimR): enables, IDA PMID:25790494; IBA
- fis (DNA-binding transcriptional dual regulator Fis): enables, IDA PMID:18340041; IEA
- cytR (CytR): enables, EXP PMID:21688840; EXP PMID:37379390; IEA
- narL (DNA-binding transcriptional dual regulator NarL): enables, IMP PMID:7854119; IEA
- McrB-S: enables, IDA PMID:7781618
- dgoR (DNA-binding transcriptional regulator DgoR): enables, IDA PMID:30455279
- quuD (prophage antitermination protein Q homolog QuuD): enables, IDA PMID:23378572; IEA
- hslR (heat shock protein Hsp15): enables, IDA PMID:9867837; IEA
- mfd (transcription-repair coupling factor): enables, IDA PMID:25961799; IDA PMID:7876261; IBA; IEA
- ydcI (DNA-binding transcriptional dual regulator YdcI): enables, IDA PMID:24962596
- tyrR (DNA-binding transcriptional dual regulator TyrR): enables, IDA PMID:1943694; IEA
- hcaR (DNA-binding transcriptional dual regulator HcaR): enables, IDA PMID:15808934
- puuR (DNA-binding transcriptional repressor PuuR): enables, IDA PMID:22522900; IEA
- dps (DNA protection during starvation protein): enables, IDA PMID:10551881; IDA PMID:1340475; IBA; IEA
- hprR (DNA-binding transcriptional dual regulator HprR): enables, IDA PMID:25564525; IEA
- pepA (aminopeptidase A/I): enables, IDA PMID:7616564; IEA
- ybaB (putative nucleoid-associated protein YbaB): enables, IDA PMID:19594923; IEA; IBA
- cusR (DNA-binding transcriptional activator CusR): enables, IDA PMID:15773991; IEA
- fnr (DNA-binding transcriptional dual regulator FNR): enables, IDA PMID:9168602; IEA
- plaR (DNA-binding transcriptional repressor PlaR): enables, IDA PMID:10913096; IEA
- dicA (DNA-binding transcriptional dual regulator DicA): enables, IDA PMID:23028867; IEP PMID:23028867; IEA

Genes annotated directly: enables, IEA (235):
acrR, ada, allR, alsR, arcA, argP, ascG, baeR, basR, bdcR, bglJ, bluR, btsR, cadC, cecR, cedA, chpB, chpS, cpxR, cra, creB, crp, csgD, cueR, cynS,
dctR, dicC, dicD, dinB, dinG, dnaB, dnaG, dnaQ, ebgR, envR, evgA, fabR, fadR, fecI, fimZ, flhC, flhD, fliA, fliZ, frlR, frmR, GgaR, glnG, gntR, greA,
greB, H-NS, hdfR, helD, hicB, higA, hipB, holA, holB, holC, holE, hsdM, hsdR, hsdS, hspQ, iclR, idnR, ihfA, ihfB, insB1, insB2, insB3, insB4, insB5, insB6,
insC1, insC2, insC3, insC4, insC5, insC6, insE1, insE2, insE3, insE4, insE5, insG, insH1, insH10, insH11, insH2, insH21, insH3, insH4, insH5, insH6, insH7, insH8, insH9, insI1,
insI2, insI3, insL1, insL2, insL3, intA, intD, intE, intF, intR, intS, intZ, kdgR, kdpE, lacI, malI, malT, matA, mazE, mazF, mhpR, mlrA, mngR, mntR, mqsA,
mraZ, mrr, murR, mutM, mutY, nadR, nei, nemR, nfo, nth, ompR, parE, pdeL, phnF, phoB, phoP, pinE, pinQ, pinR, polB, priA, prlF, prpR, purR, pyrR,
qseB, radA, rarA, rbsR, rcnR, rcsA, rcsB, recA, recB, recC, recD, recR, rep, rfaH, rnk, rob, rodZ, rpoA, rpoB, rpoC, rpoD, rpoE, rpoN, rpoS, rpoZ,
rstA, rutR, ruvA, ruvB, sdiA, seqA, sfsB, sgbU, slyA, soxR, soxS, topA, topB, torR, treR, tus, uidR, umuD, uvrB, uvrC, uvrD, uvrY, xisE, xthA, xynR,
yagL, ybaQ, ybcK, ybfD, ycjW, ydaS, ydcC, yddM, ydfT, ydiL, yebC, yebK, yeeN, yeiL, yfaX, yfdM, yfeD, yffS, yfhH, ygeH, yhdJ, yhhI, yhjB, yiaG, yidP,
yihL, yjhI, yjjQ, ymfL, ymfT, yoaA, yqeH, yqeI, yrdD, zntR

Genes annotated directly: enables, IBA (6):
- lhr (ATP-dependent helicase Lhr)
- dcm (DNA-cytosine methyltransferase)
- rapA (RNA polymerase-binding ATPase and RNAP recycling factor)
- yphH (putative DNA-binding transcriptional regulator, NAGC-like)
- phr (deoxyribodipyrimidine photolyase)
- sbcD (ATP-dependent structure-specific DNA nuclease - SbcD subunit)

Genes annotated directly: enables, IEA; IBA (4):
- fimB (Type 1 fimbriae regulatory protein FimB)
- fimE (regulator for fimA)
- nikR (DNA-binding transcriptional repressor NikR)
- radD (DNA repair helicase RadD)

Complexes and other annotated entities (20):
- Cas1-Cas2 complex: enables, IDA PMID:24793649
- DNA polymerase III clamp loader complex: enables, IDA PMID:17210572
- DNA polymerase III core complex: enables, IDA PMID:8702818
- DNA polymerase III holoenzyme complex: enables, NAS PMID:7574479
- DNA-directed RNA polymerase holoenzyme complex, Sigma70 variant: enables, IPI PMID:29581236
- DNA-directed RNA polymerase holoenzyme complex, SigmaE variant: enables, IPI PMID:31131408
- DNA-directed RNA polymerase holoenzyme complex, SigmaF variant: enables, IPI PMID:2644646
- dnaA-dnaB-dnaC loader complex: enables, IPI PMID:20129058
- FlhDC transcription factor complex: enables, IPI PMID:7961507
- H-NS complex, dimeric: enables, IPI PMID:12592399
- H-NS complex, tetrameric: enables, IPI PMID:12592399
- HU complex variant 2: enables, IPI PMID:12875839
- MutL-UvrD DNA helicase complex: enables, IDA PMID:31757945
- Replication restart pre-primosome complex priC-rep variant: enables, IPI PMID:15749022
- Replication restart pre-primosome complex, priAB variant: enables, NAS PMID:29202195
- Replication restart pre-primosome complex, priAC variant: enables, NAS PMID:29202195
- Replication restart primosome complex, priAB variant: enables, NAS PMID:29202195
- Replication restart primosome complex, priAC variant: enables, NAS PMID:29202195
- Replication restart primosome complex, priC-rep variant: enables, NAS PMID:15749022
- Transcription elongation complex: enables, NAS PMID:26132790

Further genes annotated to more specific terms (123):
aaeR abgR adiY alkA allS appY araC argR asnC atoC cas3 cbl chbR citR cspB cspC cspD cspE dam decR deoR dgt dhaR dnaC dnaT
envY eutR exuR feaR fhlA fucR fur gadX glaR glrR guaB hipA hypT ilvY insJ iscR leuO lgoR lldR lrhA lrp lsrR lysR matP mcbR
mcrA mcrB modE mutS norR nrdR nsrR oxyR paaX pdhR priB ptrR punR rclR rdgC recF relB relE rhaR rhaS rpsP rsmA rssB rtcR rusA
sbcB sgcR sgrR smf srlR ssb tdcA torT ulaR umuC uxuR xisR xylR yaaA yafC yafN yahB ybaZ ybcM ybcN ybeF ybhD yciT ydaV ydeO
ydiP ydjF yedK yeeY yefM yeiE yejK yfeR yfiE ygbI ygeV yhaJ yiaU yidL yidZ yieP yiiE yiiF yijO ymfK ypdC yqhC zur
